# negative regulation of t-circle formation

Organism: Caenorhabditis elegans
Source: Gene Ontology annotations
Aspect: biological process
Evidence codes: IBA biological aspect of ancestor

Any process that stops, prevents or reduces the frequency, rate or extent of t-circle formation.

Genes annotated directly (1):
- rtel-1 (Regulator of telomere elongation helicase 1 homolog): involved in, IBA

Identifier: GO:1904430
Synonyms: down regulation of t-circle formation; down regulation of telomeric circle formation; down-regulation of t-circle formation; down-regulation of telomeric circle formation; downregulation of t-circle formation; downregulation of telomeric circle formation
Parent terms: is a negative regulation of DNA metabolic process; is a negative regulation of cellular component organization; is a regulation of t-circle formation
Regulates: negatively regulates t-circle formation
